# midbody

Organism: Macaca mulatta
Source: Gene Ontology annotations
Aspect: cellular component
Evidence codes: IBA biological aspect of ancestor; IDA direct assay; IEA electronic annotation; ISS sequence or structural similarity

A thin cytoplasmic bridge formed between daughter cells at the end of cytokinesis. The midbody forms where the contractile ring constricts, and may persist for some time before finally breaking to complete cytokinesis.

Genes annotated directly (16):
- ABRAXAS2 (abraxas 2, BRISC complex subunit): colocalizes with, IEA
- ARF6 (ADP ribosylation factor 6): is active in, IEA
- CEP55 (centrosomal protein 55): located in, IEA | is active in, IBA
- CYLD (CYLD lysine 63 deubiquitinase): colocalizes with, IEA
- EXOC7 (exocyst complex component 7): is active in, IEA
- FLCN (folliculin): colocalizes with, IEA; ISS
- LOC696721 (doublecortin domain-containing protein 1): is active in, IBA
- MITD1 (microtubule interacting and trafficking domain containing 1): colocalizes with, IBA; IEA | located in, IEA
- MTCL1 (microtubule crosslinking factor 1): is active in, IBA
- PKP4 (plakophilin 4): located in, IEA | colocalizes with, ISS
- PLK1 (polo like kinase 1): located in, IDA PMID:23036704; IEA
- RAB11FIP4 (RAB11 family interacting protein 4): located in, IEA | is active in, IBA
- SPAST (spastin): located in, IEA | colocalizes with, IEA
- TTC28 (tetratricopeptide repeat domain 28): located in, IDA PMID:23036704; IEA
- USP50 (ubiquitin specific peptidase 50): is active in, IBA
- USP8 (ubiquitin specific peptidase 8): located in, IEA | is active in, IBA

Genes annotated directly: located in, IEA (120):
- CHMP4C (charged multivesicular body protein 4C)
- NOAZFP (nucleolar atypical zinc finger)
- IST1 (IST1 factor associated with ESCRT-III)
- VPS37B (VPS37B subunit of ESCRT-I)
- DNM2 (dynamin 2)
- ANXA2 (annexin A2)
- CDCA8 (cell division cycle associated 8)
- HSPA5 (heat shock protein family A (Hsp70) member 5)
- EML3 (EMAP like 3)
- EXOC3 (exocyst complex component 3)
- MICAL1 (microtubule associated monooxygenase, calponin and LIM domain containing 1)
- SEPTIN7 (septin 7)
- ATXN10 (ataxin 10)
- CRMP1 (collapsin response mediator protein 1)
- PPP1CC (protein phosphatase 1 catalytic subunit gamma)
- CHMP2A (charged multivesicular body protein 2A)
- SHCBP1 (SHC binding and spindle associated 1)
- CENPE (centromere protein E)
- SAFB (scaffold attachment factor B)
- LOC695267 (supervillin)
- PKN1 (protein kinase N1)
- CDKL5 (cyclin dependent kinase like 5)
- IQGAP1 (IQ motif containing GTPase activating protein 1)
- LZTS2 (leucine zipper tumor suppressor 2)
- MARK4 (microtubule affinity regulating kinase 4)
- KIF4A (kinesin family member 4A)
- SEPTIN4 (septin 4)
- CDC42 (cell division cycle 42)
- SPART (spartin)
- ANKRD54 (ankyrin repeat domain 54)
- CHMP1B (charged multivesicular body protein 1B)
- PSRC1 (proline and serine rich coiled-coil 1)
- AURKA (aurora kinase A)
- ANKLE1 (ankyrin repeat and LEM domain containing 1)
- URB2 (URB2 ribosome biogenesis homolog)
- FIRRM (FIGNL1 interacting regulator of recombination and mitosis)
- CCDC124 (coiled-coil domain containing 124)
- CTDP1 (CTD phosphatase subunit 1)
- HNRNPU (heterogeneous nuclear ribonucleoprotein U)
- CENPF (centromere protein F)
- PRC1 (protein regulator of cytokinesis 1)
- KEAP1 (kelch like ECH associated protein 1)
- CHMP4A (charged multivesicular body protein 4A)
- NEK2 (NIMA related kinase 2)
- SSH1 (slingshot protein phosphatase 1)
- MAP7D2 (MAP7 domain containing 2)
- GEM (GTP binding protein overexpressed in skeletal muscle)
- CDK1 (cyclin dependent kinase 1)
- SIRT2 (sirtuin 2)
- EML4 (EMAP like 4)
- CHMP3 (charged multivesicular body protein 3)
- PIK3C3 (phosphatidylinositol 3-kinase catalytic subunit type 3)
- NAT10 (N-acetyltransferase 10)
- HSP90B1 (heat shock protein 90 beta family member 1)
- CLIC4 (chloride intracellular channel 4)
- NUDC (nuclear distribution C, dynein complex regulator)
- MAK (male germ cell associated kinase)
- MAPRE3 (microtubule associated protein RP/EB family member 3)
- SLC2A1 (solute carrier family 2 member 1)
- BIRC5 (baculoviral IAP repeat containing 5)
- PKN2 (protein kinase N2)
- DDX11 (DEAD/H-box helicase 11)
- GNAI1 (G protein subunit alpha i1)
- SEPTIN12 (septin 12)
- ERH (ERH mRNA splicing and mitosis factor)
- KIF13A (kinesin family member 13A)
- SEPTIN2 (septin 2)
- LUZP1 (leucine zipper protein 1)
- SSNA1 (SS nuclear autoantigen 1)
- UVRAG (UV radiation resistance associated)
- ASPM (assembly factor for spindle microtubules)
- CHMP4B (charged multivesicular body protein 4B)
- MYH10 (myosin heavy chain 10)
- TBC1D10B (TBC1 domain family member 10B)
- ARL8A (ADP ribosylation factor like GTPase 8A)
- KIF20A (kinesin family member 20A)
- TRAPPC14 (trafficking protein particle complex subunit 14)
- RAB8A (RAB8A, member RAS oncogene family)
- RCC2 (regulator of chromosome condensation 2)
- GNAI3 (G protein subunit alpha i3)
- ARL2BP (ADP ribosylation factor like GTPase 2 binding protein)
- KATNA1 (katanin catalytic subunit A1)
- CHMP2B (charged multivesicular body protein 2B)
- DNM3 (dynamin 3)
- H9H3J4
- CEP44 (centrosomal protein 44)
- SH3GLB1 (SH3 domain containing GRB2 like, endophilin B1)
- C4H6orf89 (chromosome 4 C6orf89 homolog)
- GNAI2 (G protein subunit alpha i2)
- CCDC66 (coiled-coil domain containing 66)
- OSGIN1 (oxidative stress induced growth inhibitor 1)
- ANXA11 (annexin A11)
- CHMP5 (charged multivesicular body protein 5)
- AURKC (aurora kinase C)
- MTCL2 (microtubule crosslinking factor 2)
- RALA (RAS like proto-oncogene A)
- PIN1 (peptidylprolyl cis/trans isomerase, NIMA-interacting 1)
- PTCH1 (patched 1)
- RNF8 (ring finger protein 8)
- SCCPDH (saccharopine dehydrogenase (putative))
- CHMP6 (charged multivesicular body protein 6)
- RACK1 (receptor for activated C kinase 1)
- TXNDC9 (thioredoxin domain containing 9)
- CHMP7 (charged multivesicular body protein 7)
- A0A1D5QK65
- TBCK (TBC1 domain containing kinase)
- KIF14 (kinesin family member 14)
- KIF20B (kinesin family member 20B)
- CCDC69 (coiled-coil domain containing 69)
- ANLN (anillin, actin binding protein)
- AGBL5 (AGBL carboxypeptidase 5)
- A0A5F8A6J7
- GDI1 (GDP dissociation inhibitor 1)
- CCDC146 (coiled-coil domain containing 146)
- BIRC6 (baculoviral IAP repeat containing 6)
- KATNAL1 (katanin catalytic subunit A1 like 1)
- CTNND1 (catenin delta 1)
- TM9SF1 (transmembrane 9 superfamily member 1)
- ECT2 (epithelial cell transforming 2)
- RALB (RAS like proto-oncogene B)

Genes annotated directly: is active in, IBA | located in, IEA (16):
AURKB, MPLKIP, ZFYVE26, ANKRD45, TEX14, RACGAP1, RAB11FIP3, ALKBH4, ENTR1, KLHDC8B, KLHL9, INCENP, CEP126, JTB, ZFYVE19, HEPACAM2

Further genes annotated to more specific terms (11):
EXOC2, CNTRL, EXOC1, CAPG, NUP62, VPS4A, SNTB2, KIF23, MICAL3, VPS4B, PDCD6IP

Identifier: GO:0030496
Parent terms: is a cellular anatomical structure
Child terms with annotated genes: Flemming body (19)
